Phenotype: polydipsia
Species: Mus musculus
Database: Mouse Genome Informatics, Mammalian Phenotype annotations of single-gene genotypes
Description: abnormally large intake of fluids by mouth, usually due to excessive thirst that is relatively prolonged
Identifier: MP:0001426
Synonyms: excessive drinking; increased drinking; polydypsia
Parent terms: is a increased fluid intake

Genes whose perturbation gives this phenotype (37):
- Afmid (arylformamidase): Afmid<tm1a(EUCOMM)Wtsi>/Afmid<tm1a(EUCOMM)Wtsi> PMID:26432886
- Agpat2 (1-acylglycerol-3-phosphate O-acyltransferase 2): Agpat2<tm1Garg>/Agpat2<tm1Garg> PMID:26880786
- Agt (angiotensinogen): Agt<tm1Afu>/Agt<tm1Afu> PMID:11606482
- Akr1b1 (aldo-keto reductase family 1 member B): Akr1b1<tm1Skc>/Akr1b1<tm1Skc> PMID:10913167
- Aqp2 (aquaporin 2): Aqp2<F204V>/Aqp2<F204V> PMID:16121255; Aqp2<tm1(cre)Blyg>/Aqp2<tm1(cre)Blyg> PMID:17229678
- Aqp3 (aquaporin 3): Aqp3<tm1Ask>/Aqp3<tm1Ask> PMID:10737773
- Atp6v0a4 (ATPase, H+ transporting, lysosomal V0 subunit A4): Atp6v0a4<tm1.1Fekf>/Atp6v0a4<tm1.1Fekf> PMID:22872862
- Avpr2 (arginine vasopressin receptor 2): Avpr2<tm1Jwe>/Avpr2<+> PMID:11104789
- Cd63 (CD63 antigen): Cd63<tm1Psa>/Cd63<tm1Psa> PMID:19075008
- Cdk4 (cyclin dependent kinase 4): Cdk4<tm1Bbd>/Cdk4<tm1Bbd> PMID:10319860
- Cep290 (centrosomal protein 290): Cep290<Gt(CC0582)Wtsi>/Cep290<Gt(CC0582)Wtsi> PMID:24946806
- Cldn17 (claudin 17): Cldn17<em#Prso>/Cldn17<em#Prso> PMID:35681477
- Cln3 (CLN3 lysosomal/endosomal transmembrane protein, battenin): Cln3<tm1Blda>/Cln3<tm1Blda> PMID:20219947
- Fgf10 (fibroblast growth factor 10): Fgf10<tm1Wss>/Fgf10<+> PMID:26321752
- Glis2 (GLIS family zinc finger 2): Glis2<tm1Amj>/Glis2<tm1Amj> PMID:18227149
- Grn (granulin): Grn<tm1.1Aidi>/Grn<tm1.1Aidi> PMID:30271659
- Hprt1 (hypoxanthine phosphoribosyltransferase 1): Hprt1<tm1(Ins2-HBEGF)Herr>/Y PMID:20364121
- Ins2 (insulin II): Ins2<Akita>/Ins2<+> PMID:9133560
- Irs2 (insulin receptor substrate 2): Irs2<tm1Mfw>/Irs2<tm1Mfw> PMID:9495343
- Kcnj1 (potassium inwardly-rectifying channel, subfamily J, member 1): Kcnj1<tm1Ges>/Kcnj1<tm1Ges> PMID:12122007
- Lclat1 (lysocardiolipin acyltransferase 1): Lclat1<tm1Yugs>/Lclat1<tm1Yugs> PMID:20674860
- Lepr (leptin receptor): Lepr<Tg(Mth11)1Aig>/Lepr<Tg(Mth11)1Aig> PMID:10708583; Lepr<db>/Lepr<db> PMID:5918576; Lepr<db-NCSU>/Lepr<db-NCSU> PMID:10666131; 1 more
- Manf (mesencephalic astrocyte-derived neurotrophic factor): Manf<tm1a(KOMP)Wtsi>/Manf<tm1a(KOMP)Wtsi> PMID:24726366
- Nedd4l (neural precursor cell expressed, developmentally down-regulated gene 4-like): Nedd4l<andi>/Nedd4l<andi>
- nmf253: nmf253/nmf253
- Npr3 (natriuretic peptide receptor 3): Npr3<tm1Unc>/Npr3<tm1Unc> PMID:10377427
- Pdss2 (prenyl (solanesyl) diphosphate synthase, subunit 2): Pdss2<kd>/Pdss2<kd> PMID:5098070
- Psap (prosaposin): Psap<tm1Juma>/Psap<tm1Juma> PMID:15345707
- Ren1 (renin 1 structural): Ren1<tm1Afu>/Ren1<tm1Afu> PMID:10617578
- Scarb2 (scavenger receptor class B, member 2): Scarb2<tm1Psa>/Scarb2<tm1Psa> PMID:12620969
- Sctr (secretin receptor): Sctr<tm1Bkcc>/Sctr<tm1Bkcc> PMID:17283064
- Sirt1 (sirtuin 1): Sirt1<tm1Mcby>/Sirt1<tm1Mcby> PMID:18687325
- Slc12a1 (solute carrier family 12, member 1): Slc12a1<urehr3>/Slc12a1<urehr3> PMID:17264314
- Slc2a9 (solute carrier family 2 (facilitated glucose transporter), member 9): Slc2a9<tm1.2Thor>/Slc2a9<tm1.2Thor> PMID:19706426
- tmgc7: tmgc7/tmgc7
- Trpv5 (transient receptor potential cation channel, subfamily V, member 5): Trpv5<m1Btlr>/Trpv5<m1Btlr>; Trpv5<Hcalc1>/Trpv5<Hcalc1> PMID:23383183
- Uox (urate oxidase): Uox<tm1Bay>/Uox<tm1Bay> PMID:11316859
